HCC33
Homo sapiens, Harmonizome dataset CCLE Cell Line Gene CNV Profiles

cell line derived from lung (Cancer Cell Line Encyclopedia)

Set type: cell line
Association: gene-cell line associations by copy number variation of gene across cell lines
Measurement: copy number variation by microarray

High copy number (488):
SAMD11, ANKLE2, POLE, LOC100129345, DDX51, SCLT1, LRCOL1, C1QTNF12, SDF4, B3GALT6, TNFRSF4, LIN52, CHFR, GALNT9, P2RX2, ZNF26, PERM1, C1orf159, PLEKHN1, GOLGA3, FBRSL1, SNORA49, PXMP2, LOC100130238, UBE2J2,
NOC4L, PGAM5, KLHL17, PPT1, CACNA1C, LINC01342, NOC2L, EP400, RNF223, PLCH2, AGRN, EP400P1, HES4, PANK4, ISG15, LOC392232, HES5, OCM2, PRXL2B, TTC34, LOC115110, TNFRSF14, MMEL1, COL9A2, ZMPSTE24,
TMCO2, CAP1, TRIT1, MYCL, MFSD2A, MIR200B, ZNF605, TTLL10, BANK1, MIR429, TNFRSF18, MIR200A, ATP11A, CDH7, SLC19A1, COL18A1, MIR181A1HG, RLF, PIP5K1B, SELENOT, DCDC2, TSHR, CIMAP2, LTBR, SCNN1A,
TNFRSF1A, PLEKHG6, CD9, VAMP1, SCARNA10, NCAPD2, MRPL51, GAPDH, IFFO1, CETN1, LHFPL3, LRRC23, LAG3, PTMS, CD4, P3H3, GPR162, GNB3, SPSB2, TPI1, USP5, CDCA3, SPATA17, NTF3, CFHR4,
GAS6-DT, GAS6, MAGI2, SCARNA11, NOP2, LPAR5, CHD4, ACRBP, PIANP, ING4, COPS7A, DSTNP2, RPL13P5, MLF2, NANOGNB, NANOG, CLEC4C, C3AR1, FOXJ2, NECAP1, EMP1, DDX47, MIR614, LOC100506314, GPRC5D,
FAM234B, HTR7P1, GSG1, RNU6-64P, MIR5007, MIR1297, CD163, GDF3, DPPA3, APOBEC1, CD163L1, CHAMP1, KCNA1, SWINGN, KCNA5, LINC00552, LOC574538, GRK1, SLC6A12, TMEM255B, GAS6-AS1, ATP4B, B4GALNT3, ANO2, NINJ2,
ZNF384, BRAF, CD27-AS1, TAPBPL, CD27, CDC16, UPF3A, LINC00558, SPACA7, TUBGCP3, SOX1, HOPX, LPCAT3, C1S, C1RL, RBP5, EMG1, C1RL-AS1, C1R, PHB2, SCARNA12, ENO2, MIR141, MIR200C, PTPN6,
ACSM4, C12orf57, ATN1, EDNRB, PCDH20, NDUFA9, DYRK4, AKAP3, LINC01559, RPL13AP20, DIAPH3-AS2, TDRD3, DIAPH3-AS1, HEBP1, ATP11AUN, MIR3169, DIAPH3, RAD51AP1, FERRY3, FGF6, LAMP1, GRTP1, CUL4A, DCUN1D2, GALNT8,
KCNA6, TFDP1, ADPRHL1, SLC9D1, LINC00331, RNU6-71P, PCDH17, LINC00550, LOC100507424, RHNO1, FOXM1, ATXN8OS, VWF, MIR3665, SCEL, SLAIN1, LINC00446, DCP1B, LINC00940, MIR3649, LINC00942, FBXL14, WNT5B, PRR20B, PRR20C,
PRR20D, PRR20E, PRR20A, TEX29, PEX5, CLSTN3, GPRC5A, FKBP4, NRIP2, ITFG2, LOC283440, CACNA1C-AS1, PCDH9-AS2, LINC00348, ACOD1, TRIM6, TRIM6-TRIM34, BTF3P11, FGF23, LRCH1, PCDH9-AS3, MCF2L-AS1, SLITRK1, MYCBP2-AS1, FBXL3,
CLN5, PROZ, F7, F10, UGT2B17, CCDC77, CACNA1C-IT3, NDFIP2-AS1, KDM5A, RBM26-AS1, PARP11, CFAP418-AS1, GRIN2B, POU4F1, OBI1, ING1, PRMT8, LRTM2, ADIPOR2, CRACR2A, RNU6-69P, ARHGEF7, RASA3, SLITRK6, RAD52,
CACNA1C-AS4, LINC00333, PCID2, KCTD12, MYCBP2, TIGAR, NDFIP2, ANKRD10, PRECSIT, ERG, RBM26, SPRY2, ITGA10, TSPAN9, TULP3, KLHL1, RNU6-53P, CTAGE11P, RAP2A, PCCA-AS1, TMTC4, LINC00381, MBNL2, NAXD, CARS2,
LINC00351, RAB20, UCHL3, LMO7DN, SNX6, LINC00347, WNK1, LMO7, SI, GGACT, CACNA2D4, COL4A2-AS1, COL4A2, RNF113B, PCCA, OR7E156P, MIR3170, ZIC5, ZIC2, ATF7IP, RYR3, TBC1D4, ABHD13, ERC1, OBI1-AS1,
MIR2681, MIR4705, ITGBL1, GPR183, GPR18, COL4A1, MGST1, LINC00359, LINC00433, NALCN-AS1, IPO5, METTL21C, TPP2, OXGR1, STK24, SLC15A1, WBP11, H4C16, H2AJ, JAK2, GUCY2C, PLBD1, IQSEC3, MZT1, BORA,
DIS3, DACH1, LIG4, PARD3B, METTL21EP, ERCC5, BIVM-ERCC5, FGF14-IT1, FGF14-AS2, MIR4306, FKSG29, UBAC2-AS1, MIR623, STRAP, UBAC2, LMO3, LINC00353, BIVM, TEX30, POGLUT2, LRTM3, GPR180, SMCO3, C12orf60, ART4,
ARGLU1-DT, ARGLU1, EFNB2, LINC00443, PIBF1, COMMD6, CLDN10-AS1, SLC10A2, SLITRK5, MIR4500, MIR4500HG, DOCK9, CLYBL, MIR548AS, KLF12, EPS8, DZIP1, HS6ST3, RERG, SKP1P2, CLDN10, MYO16-AS1, LINC00460, DAOA-AS1, DAOA,
IRAG2, DCT, TGDS, ARHGDIB, ERP27, PDE6H, MGP, DERA, LINC00343, SOX21, UGGT2, GPC6-AS2, MORC4, TNFSF13B, PTPRO, YARS2, FGD4, IRS2, SLC2A3, RERGL, SLC2A14, MAPK10, FARP1, BAHCC1, MYO16,
ABCC4, DNAJC3, SV2C, DNM1L, PKP2, LINC00559, NALCN, KLF5, NALF1, MIR3974, H3-5, PCDH9, GPC5-AS1, TM9SF2, RESF1, ETFBKMT, AMN1, ALG10, BICD1, MIR622, MCF2L, FGF14, DENND5B-AS1, BCAS1, TEAD4,
SYT10, TEC, LINC00410, LINGO2, LINC00941, IPO8, CAPRIN2, SLC6A13, SLIT2, FLJ13224, SINHCAF, CAPZA3, PLCZ1, DENND5B, MIR924HG, LINC00379, UQCRB, MIR92A1, MIR17, MIR19A, MIR17HG, MIR20A, MIR19B1, MIR18A, DPP10,
LOC401134, DDX11-AS1, DDX11, AEBP2, GPC5, PIK3C2G, TSPAN11, PARG, PARGP1, BMPR2, PRKG1, PLEKHA5, CFH

Low copy number (206):
PGA4 PGA3 PRDM16 FERMT1 DPYSL4 MIR646HG EIF2AK4 MRPL19 PPFIBP2 TBC1D2 GARIN6 PEX10 RER1 FAAP20 SKI MTOR-AS1 ANGPTL7 MTOR SRM EXOSC10 PNMA5 ADGRE2 ACTRT2 MIR4251 PRDM16-DT
KLRC1 GBE1 SCARF2 TARDBP MASP2 CIROZ TRPM3 MAD2L2 FBXO6 FBXO2 FBXO44 UBIAD1 DISP3 MIR4632 RNU6-48P CFAP107 AADACL4 DHRS3 PRAMEF12 RNU6ATAC DRAXIN NPPA NPPB NPPA-AS1 KIAA2013
UBE2NL SLIT1 ACAD11 NPHP3-ACAD11 LOC100130417 LINC00926 DNER MIR551A TPRG1L WRAP73 TYW1 ANKS1B LOC100129534 PGD CORT CENPS-CORT CENPS DFFA AADACL3 TNFRSF1B MIIP AGTRAP CLCN6 MTHFR PLOD1
POLR3B ADGRG2 JAKMIP3 FAM41C WDR5 TNFRSF8 MFN2 UBE4B MORN1 LINC00115 ARHGEF16 MEGF6 TCF12 SLC8A1 PGM2 CASZ1 PRAMEF10 PRAMEF4 KIF1B LINC01128 TBC1D22A CNBD1 FNDC10 MIB2 SPANXN2
CDH18 KCNK2 OR51A7 CPTP TAS1R3 DVL1 PUSL1 INTS11 MXRA8 SCNN1D ACAP3 SSU72 TMEM240 ATAD3A CDC37L1 CGNL1 TP73 PRKCZ MRPL20 LOC148413 CCNL2 AURKAIP1 VWA1 TMEM278 ANKRD65
TMEM52 CALML6 CRPPA ATAD3C ATAD3B GNB1 HNRNPCL2 GABRD NADK HLA-DQB1 OR4M2 VPS13D IRAK2 AKIRIN1 SLC35E2B MMP23B AGAP1 CFAP74 MAP2K3 CDC42BPA MMP23A CHRNA6 THAP1 MIR4469 POTEA
RNF170 DKK4 VDAC3 KAT6A SMIM19 FNTA HGSNAT HOOK3 POLB CHRNB3 POMK AP3M2 LOC727924 SLC20A2 LOC100130964 PRAMEF11 PLAT MIR486-1 NKX6-3 CDCA7L GINS4 LINC00965 GOLGA7 ADGRD1 PLPP5
STAR LSM1 BAG4 EIF4EBP1 ASH2L LETM2 HTRA4 TM2D2 IKBKB KIR3DL1 DDHD2 ADRB3 USP17L4 USP17L1 IDO1 ADAM32 PEX14 PLEKHA2 ADAM18 CDK11A CDK11B GOT1L1 ANKRD36B ZNF703 LOC728024
NSD3 ADAM2 TCIM LINC03042 SFRP1 TACC1
